Organism: Mus musculus
Source: DIANA-TarBase v9

Targets supported by HITS-CLIP (5):
- Elk4 (ETS transcription factor ELK4)
- H1f0 (H1.0 linker histone)
- Mideas (mitotic deacetylase associated SANT domain protein)
- Mlec (malectin)
- Nfkbid (nuclear factor of kappa light polypeptide gene enhancer in B cells inhibitor, delta)

microRNA: mmu-miR-3084-5p
